Organism: Homo sapiens
Source: Harmonizome dataset GeneRIF Biological Term Annotations
Set type: biological term
Association: gene-biological term associations from literature-supported statements describing functions of genes
Measurement: association by literature curation

Genes (119):
ADAM10, AHNAK, AKT1, ALB, ANXA1, ANXA10, ANXA11, ANXA13, ANXA2, ANXA2R, ANXA3, ANXA4, ANXA5, ANXA6, ANXA7, ANXA8, ANXA8L1, ANXA9, APOA1, APP, APPL1, APPL2, BCL2, BMP6, BRAF,
BSG, C1QA, CALR, CDC42, CEACAM1, CFTR, CLDN18, COCH, CR2, CRP, DYSF, ELANE, ENO1, ERP29, EZR, F10, F2R, F2RL3, FABP5, FHIT, FPR1, FPR2, FPR3, GAPDH, GSK3A,
GSK3B, HIF1A, HLF, HMOX1, HNRNPA1, HSPB2, HTRA2, IAPP, ICAM1, IL1B, IL6, IL6R, ITGB1BP1, ITGB2, ITGB4, JMJD6, KCNK2, KL, KRAS, LHB, LIMK1, LPA, LRP1, MAPK14, MBD1,
MELTF, MMP1, MMP7, NEWENTRY, NFKB1, NFYA, PAX5, PDCD6, PDLIM7, PFN1, PKD1, PLA2G4A, PLAT, PLAU, PLAUR, PLG, PPL, PRTN3, RPSA, S100A10, S100A4, S100A6, S100A8, S100A9, SELP,
SERPINB4, SFPQ, SFTPA1, SNCA, SPI1, TCF3, TIAM1, TLR4, TP53, TPD52, TRIM72, TUBB4B, UBE3A, VCAM1, VEGFA, VIM, VWF, WARS1, YWHAQ

Gene set: annexin
